Organism: Homo sapiens
Source: Enrichr library BioPlex 2017
Set type: proteins that physically interact with the named protein or belong to its complex
Resource: http://bioplex.hms.harvard.edu/

Genes (12):
PRG2, ADAMTS4, TRMT2A, AURKA, RPL15, PNKD, CPA6, IQCN, TRIM41, FBXL14, STRBP, FOXD4L6

Set: DICER1
